# ZNF37A (zinc finger protein 37A)

Organism: Homo sapiens
Source: ChEA3, ARCHS4 co-expression library
Content: the 300 genes whose expression follows the factor's most closely across public RNA-seq samples

Co-expressed genes (300):
ADAM32, FBXO15, FRK, INTU, CFAP69, RPAP2, FAM228B, CCDC122, TMEM212, MIPOL1, TIGD1, HTN1, KIAA1328, CCDC125, WDPCP, CLN5, CCDC169, ZNF471, FSIP2, ASTN2, NXNL2, SHISA9, WTIP, CYP46A1, ADAMTSL3,
ASB3, SPTLC3, KCNV1, ATP9B, B4GALNT2, SZT2, SULT1B1, ODF2L, ZNF37BP, GADL1, CCDC144A, ZSCAN30, SRD5A1, TRAPPC3L, AKR1B15, CYSLTR1, TMEM182, ACOT11, NEDD4, TPH2, MYLK3, SFT2D2, PCDHA4, ZNF670-ZNF695, FCRL5,
SPATA6L, PUS7L, TTC7B, ABCA9, FGF13, BLOC1S6, POTEC, TEX9, KCNB1, ZNF562, TCAF2, INO80C, DDHD1, MCF2L2, EPPIN, APOL4, CFAP54, IGFL4, MYORG, REXO1L1P, OLA1P3, HELB, ATP10B, TMEM45A, XRCC2,
MORC4, HNRNPA1P54, LDHAL6CP, ORC4, RASEF, HLA-DQA1, ASPA, ATXN3, ANKRD20A3P, CCDC144BP, ERVW-1, EFCAB6, CAPS2, GALR1, STK33, ZNF519, HTRA4, PARP15, CYB5R5, MPV17L, PEAK1, ANKRD36BP2, ANKRD20A8P, UNC80, ABCC9,
POU5F2, EFHC1, KYNU, CCDC30, KCNE4, KIR3DX1, DNAJC10, GPR137C, FAM221A, GSTO2, DYNAP, ZNF445, TOGARAM2, GRAMD4P3, ZNF280D, ZNF480, DELEC1, CYB5R4, SLFN12L, SLC22A25, SHC4, ZNF780A, TMC2, XAF1, LCLAT1,
ZDHHC15, GLIPR1L2, CCDC90B, HTN3, WHAMMP3, EFCAB3, TCTN1, AP4S1, TBC1D32, DMAC2L, ALPK1, PRDM5, CYP3A5, REV3L, EFCAB12, EYS, ZBTB8B, ZNF891, TTC34, ANKRD20A19P, ASB4, PKD1L2, PGBD2, SCART1, LHFPL5,
KPNA5, SLC14A2, SLC35E3, ZNF621, CA5A, RPS6KA5, AGO3, CFLAR, MGAT4C, ZNF793, UGGT2, CECR7, MTO1, RILPL1, FAM47E, RDH16, LRRC57, MAB21L3, PPP5D1P, CA5B, OR11A1, RBM28, ZNF26, CDKL5, ANKLE1,
GNRHR2, CMSS1, IQCF3, PATE4, GK5, OPHN1, C2CD3, ACBD7, KIAA2012, DPY19L2P2, EPB41L4A, PPIAL4G, ALG11, MBD5, NPAP1, METTL21A, SHPRH, FAM111B, ZNF774, HYKK, NPFFR1, KLRD1, TMEM106B, FOXL2NB, CSPG4P12,
CFAP92, WFDC1, TMEM192, TEX35, USP33, CNKSR3, MAGI2, FER, HLA-L, ZNF431, POLR2J3, GSG1, GOLGA2P5, NEGR1, SFXN2, ATP5F1AP10, USP8, SLC9A4, ZNF382, ARL17A, KIF6, ARHGAP28, VPS13B, OR7D2, PCSK5,
TBC1D8B, GABPB2, TCF23, SKINT1L, SLC35A3, STARD9, KLF8, L2HGDH, ZNF506, N4BP2L2, BCAS4, REL, KCNC4, NOS1, TCEANC2, NFX1, WHAMMP2, ZNF8, CEP43, HCAR1, SLC27A5, GTF2IP7, ZNF713, ZBTB37, MDM4,
TRIM73, STK3, HSD17B2, XKR9, SULT1C5P, TSLIG3C, OPRM1, PLEKHA5, MMS22L, ANKRD36, CRYBB2P1, SBSPON, RPS4XP5, UTS2B, TPTEP1, LRRC74B, FAM227A, ZNF667, TRMT9B, PDE12, RAD51D, PPIP5K2, FBXO48, PCSK7, APH1A,
CCDC171, PGM5P2, ZNF383, ZNF587, LRIG2, RILPL2, PCDHB1, ZNF556, F2RL3, ZNF333, OR4A14P, RAB5C, SCAND2P, OPRD1, DRC8, GYG2P1, ZNF829, GLB1L3, RAB1B, PRDM7, LYRM7, GNB2, PGBD4, TLCD2, ZNF264
